negative regulation of macrophage proliferation
Mus musculus, Gene Ontology annotations

Any process that stops, prevents, or reduces the frequency, rate or extent of macrophage proliferation.

Identifier: GO:0120042
Parent terms: is a negative regulation of leukocyte proliferation; is a regulation of macrophage proliferation
Regulates: negatively regulates macrophage proliferation
Aspect: biological process
Evidence codes: IDA direct assay

Genes annotated directly (1):
- Il33 (interleukin 33): acts upstream of or within, IDA (occurs in bone marrow macrophage) PMID:26936882
